Disease: intracranial glioma
Species: Homo sapiens
Database: DisGeNET, all sources
UMLS: C3665419
Class: Neoplastic Process

Score 0.1 to 0.3 (7):
- FAS (Fas cell surface death receptor)
- FASLG (Fas ligand)
- BAX (BCL2 associated X, apoptosis regulator)
- BCL2 (BCL2 apoptosis regulator)
- CASP3 (caspase 3)
- GAPDH (glyceraldehyde-3-phosphate dehydrogenase)
- FADD (Fas associated via death domain)

Score below 0.1, mostly text-mined (101):
VEGFA, EGFR, IDH1, TGFB1, TNFSF10, CAV1, EGF, HIF1A, HMGB1, PAEP, TP53, GFOD3P, GOLPH3, MIR132, BMI1, BMP4, CALML3, CAPG, CD36, CD151, CDH1, CDK4, CDKN1A, COL4A3, KLF6,
CSF2, ERCC2, EZH2, F3, FASN, FOXO1, FLT3LG, FRK, GAS1, GLI1, HLA-F, HP, HES1, IDH2, IFNB1, IFNG, IL13, IL18, SMAD4, SMAD7, MDM4, MGMT, MMP2, MMP14, ABCC1,
MSH3, NPPC, P2RX7, PDCD1, ABCB1, PIK3CA, PIK3CB, PIK3CD, PIK3CG, PLAU, PLAUR, PTN, PTPN2, RECQL, CCL18, SFRP2, SOX2, STAT6, TNF, TNFRSF4, TUSC3, CSRP3, TNFRSF10A, PROM1, NOS1AP,
YAP1, PPP1R13L, WWP2, KANK1, COTL1, FAM215A, UBE2S, TMEM97, TMEM140, SLC12A9, VSIR, RTN4R, CD276, PYGO2, CREB3L1, TAMALIN, LYPD5, MACC1, MIR130B, MIR142, MIR181A2, MIR183, MIR206, MIR21, MIR449A,
MIR494
